Disease: corneal dystrophy
Species: Xenopus laevis
Database: Alliance of Genome Resources disease annotations
Description: Bilateral hereditary disorders of the cornea, usually autosomal dominant, which may be present at birth but more frequently develop during adolescence and progress slowly throughout life. Central macular dystrophy is transmitted as an autosomal recessive defect.
Identifier: DOID:2566
Synonyms: CORNEAL DYSTROPHY, DOMINANT/RECESSIVE; Corneal Stromal Dystrophy; Groenouw's Dystrophies; Groenouw Dystrophies; hereditary corneal dystrophies; hereditary corneal dystrophy
Parent terms: is a corneal disease; is a Hereditary Eye Diseases
Child terms with annotated genes: epithelial and subepithelial dystrophy (12); epithelial-stromal TGFBI dystrophy (5); stromal dystrophy (7); corneal endothelial dystrophy (19); posterior polymorphous corneal dystrophy (10); foveal hypoplasia 1 (2); aniridia 1 (2); Sveinsson chorioretinal atrophy (2); corneal dystrophy-perceptive deafness syndrome (2); spondylometaphyseal dysplasia with corneal dystrophy (1)
Evidence codes: IEA electronic annotation

Associated genes (13):
- vsx1.S (visual system homeobox 1 S homeolog): implicated via orthology, IEA based on VSX1 (Hsa)
- krt12.4.L (Keratin 12, gene 4 L homeolog): implicated via orthology, IEA based on KRT12 (Hsa)
- elovl4.S (ELOVL fatty acid elongase 4 S homeolog): implicated via orthology, IEA based on ELOVL4 (Hsa)
- krt12.4.S (Keratin 12, gene 4 S homeolog): implicated via orthology, IEA based on KRT12 (Hsa)
- kera.L (keratocan L homeolog): implicated via orthology, IEA based on KERA (Hsa)
- tgfbi.L (transforming growth factor beta induced L homeolog): implicated via orthology, IEA based on TGFBI (Hsa)
- elovl4.L (ELOVL fatty acid elongase 4 L homeolog): implicated via orthology, IEA based on ELOVL4 (Hsa)
- vsx1.L (visual system homeobox 1 L homeolog): implicated via orthology, IEA based on VSX1 (Hsa)
- krt12.5.L (keratin 12, gene 5 L homeolog): implicated via orthology, IEA based on KRT12 (Hsa)
- tgfbi.S (transforming growth factor beta induced S homeolog): implicated via orthology, IEA based on TGFBI (Hsa)
- krt12.5.S (keratin 12, gene 5 S homeolog): implicated via orthology, IEA based on KRT12 (Hsa)
- krt12.L (keratin 12, gene 1 L homeolog): implicated via orthology, IEA based on KRT12 (Hsa)
- kera.S (keratocan S homeolog): implicated via orthology, IEA based on KERA (Hsa)

Further genes annotated to more specific terms (41):
agbl1.S zeb1.S cdkn1a.S grhl2.L chst6.L clu.L ovol2.S prdx3.S gsn.L plcb3.L pikfyve.L loxhd1.S pax6.S dcn.S dcn.L ubiad1.L pax6.L c3.L chst6.S grhl2.S zeb1.L col8a2.L loxhd1.L c3.S tcf4.L
mcoln1.L col8a2.S mcoln1.S tead1.S col17a1.S slc4a11.S slc4a11.L ovol2.L col17a1.L ubiad1.S cdkn1a.L tead1.L agbl1.L gsn.S tcf4.S prdx3.L
